Organism: Mus musculus
Source: ChIP-Atlas target genes
Method: ChIP-seq peaks within 1 kb of the transcription start site, averaged over public experiments; at most 1,000 genes are listed

Genes ranked by mean peak score (139):
- Gtf3c6 (general transcription factor IIIC, polypeptide 6, alpha)
- BC107364 (cDNA sequence BC107364)
- Grcc10 (gene rich cluster, C10 gene)
- Rps29 (ribosomal protein S29)
- Tex14 (testis expressed gene 14 intercellular bridge forming factor)
- Alyref2 (Aly/REF export factor 2)
- H3c6 (H3 clustered histone 6)
- H2bc4 (H2B clustered histone 4)
- H2ac6 (H2A clustered histone 6)
- Rdm1 (RAD52 motif 1)
- H2bc12 (H2B clustered histone 12)
- H2ac12 (H2A clustered histone 12)
- H2bc24 (H2B clustered histone 24)
- H2bc23 (H2B clustered histone 23)
- H2ac24 (H2A clustered histone 24)
- H2ac23 (H2A clustered histone 23)
- H3c2 (H3 clustered histone 2)
- Eapp (E2F-associated phosphoprotein)
- H3c7 (H3 clustered histone 7)
- Poldip3 (polymerase (DNA-directed), delta interacting protein 3)
- H3c10 (H3 clustered histone 10)
- H3f3b (H3.3 histone B)
- H3c15 (H3 clustered histone 15)
- H3c14 (H3 clustered histone 14)
- H2ac19 (H2A clustered histone 19)
- H2ac18 (H2A clustered histone 18)
- H3c11 (H3 clustered histone 11)
- H2bc22 (H2B clustered histone 22)
- H2ac22 (H2A clustered histone 22)
- H2bc8 (H2B clustered histone 8)
- H2ac8 (H2A clustered histone 8)
- H3c3 (H3 clustered histone 3)
- H2bc13 (H2B clustered histone 13)
- H2ac13 (H2A clustered histone 13)
- H2bc6 (H2B clustered histone 6)
- H2bc11 (H2B clustered histone 11)
- H2ac11 (H2A clustered histone 11)
- Asmt (acetylserotonin O-methyltransferase)
- H3c13 (H3 clustered histone 13)
- H2bc18 (H2B clustered histone 18)
- H3c8 (H3 clustered histone 8)
- H2ac10 (H2A clustered histone 10)
- H2ac4 (H2A clustered histone 4)
- H3c4 (H3 clustered histone 4)
- H2bc3 (H2B clustered histone 3)
- H2bc15 (H2B clustered histone 15)
- H2ac15 (H2A clustered histone 15)
- H4c1 (H4 clustered histone 1)
- H3c1 (H3 clustered histone 1)
- H4c17 (H4 clustered histone 17)
- H4c18 (H4 clustered histone 18)
- H2bc7 (H2B clustered histone 7)
- H2ac7 (H2A clustered histone 7)
- H2bc14 (H2B clustered histone 14)
- H1f3 (H1.3 linker histone, cluster member)
- H2ax (H2A.X variant histone)
- H1f2 (H1.2 linker histone, cluster member)
- Sspn (sarcospan)
- H2bc21 (H2B clustered histone 21)
- H2ac21 (H2A clustered histone 21)
- H2ac20 (H2A clustered histone 20)
- H2bc9 (H2B clustered histone 9)
- Polg2 (polymerase (DNA directed), gamma 2, accessory subunit)
- Tex19.1 (testis expressed gene 19.1)
- Polr2a (polymerase (RNA) II (DNA directed) polypeptide A)
- H4c4 (H4 clustered histone 4)
- H4c11 (H4 clustered histone 11)
- Tti2 (TELO2 interacting protein 2)
- H4f16
- B3galt4 (UDP-Gal:betaGlcNAc beta 1,3-galactosyltransferase, polypeptide 4)
- Actb (actin, beta)
- Srsf2 (serine and arginine-rich splicing factor 2)
- Mfsd11 (major facilitator superfamily domain containing 11)
- Eif1 (eukaryotic translation initiation factor 1)
- Ubb (ubiquitin B)
- Hspa8 (heat shock protein family A (Hsp70) member 8)
- H4c3 (H4 clustered histone 3)
- Ddx5 (DEAD box helicase 5)
- Cep95 (centrosomal protein 95)
- Msh4 (mutS homolog 4)
- Srsf7 (serine and arginine-rich splicing factor 7)
- BC031181 (cDNA sequence BC031181)
- Hnrnpa2b1 (heterogeneous nuclear ribonucleoprotein A2/B1)
- Rps11 (ribosomal protein S11)
- Snapc5 (small nuclear RNA activating complex, polypeptide 5)
- Fgf18 (fibroblast growth factor 18)
- Eif4a1 (eukaryotic translation initiation factor 4A1)
- Zc3h10 (zinc finger CCCH type containing 10)
- H4c12 (H4 clustered histone 12)
- Tubb4b (tubulin, beta 4B class IVB)
- Hmgb2 (high mobility group box 2)
- Slc5a5 (solute carrier family 5 (sodium iodide symporter), member 5)
- H4c9 (H4 clustered histone 9)
- Dapk3 (death-associated protein kinase 3)
- Rnf225 (ring finger protein 225)
- H4c8 (H4 clustered histone 8)
- Tmem230 (transmembrane protein 230)
- Ddx3x (DEAD box helicase 3, X-linked)
- Erdr1x (erythroid differentiation regulator 1 x)
- H2bc1 (H2B clustered histone 1)
- H2ac1 (H2A clustered histone 1)
- Cbx3 (chromobox 3)
- Hexim1 (hexamethylene bis-acetamide inducible 1)
- Dusp1 (dual specificity phosphatase 1)
- H1f5 (H1.5 linker histone, cluster member)
- Lmln (leishmanolysin-like (metallopeptidase M8 family))
- Tlcd1 (TLC domain containing 1)
- Psen1 (presenilin 1)
- Fus (fused in sarcoma)
- Mt2 (metallothionein 2)
- Eef1a1 (eukaryotic translation elongation factor 1 alpha 1)
- Spmap1 (sperm microtubule associated protein 1)
- H1f1 (H1.1 linker histone, cluster member)
- Taf1d (TATA-box binding protein associated factor, RNA polymerase I, D)
- Bkgd (beta-keto-L-gulonate decarboxylase)
- Mat2a (methionine adenosyltransferase 2A)
- Setd5 (SET domain containing 5)
- Cyb5r1 (cytochrome b5 reductase 1)
- Chmp2a (charged multivesicular body protein 2A)
- Ubtf (upstream binding transcription factor, RNA polymerase I)
- Ing1 (inhibitor of growth family, member 1)
- Nat10 (N-acetyltransferase 10)
- Tuba1b (tubulin, alpha 1B)
- Npm1 (nucleophosmin 1)
- Sfi1 (Sfi1 homolog, spindle assembly associated (yeast))
- Paip2 (polyadenylate-binding protein-interacting protein 2)
- H1f4 (H1.4 linker histone, cluster member)
- Dux (double homeobox)
- H4c14 (H4 clustered histone 14)
- Terf1 (telomeric repeat binding factor 1)
- Snx14 (sorting nexin 14)
- Nabp1 (nucleic acid binding protein 1)
- Prdx1 (peroxiredoxin 1)
- Mtfr2 (mitochondrial fission regulator 2)
- Cisd3 (CDGSH iron sulfur domain 3)
- Dynlt2a2 (dynein light chain Tctex-type 2A2)
- Dynlt2a3 (dynein light chain Tctex-type 2A3)
- Cox20 (cytochrome c oxidase assembly protein 20)
- Ermardl2 (ER membrane associated RNA degradation like 2)

Factor: Eloa (elongin A)
